Phytophthora nicotianae INRA-310: curated Gene Ontology annotations
Source: UniProt-GOA
Evidence codes: EXP inferred from experiment; ISS sequence or structural similarity

extracellular region (cellular component, GO:0005576)
- PPTG_18954 (RxLR effector protein PPTG_18954): located in, EXP PMID:30984224
- E4 (RxLR effector protein 4): located in, EXP PMID:30320960
- XLP1 (Inactive glycoside hydrolase XLP1): located in, ISS

host cell (cellular component, GO:0043657)
- PPTG_18954: located in, EXP PMID:30984224
